polypeptide conformation or assembly isomerase activity
Bos taurus, Gene Ontology annotations

Catalysis of a reaction that alters the conformation or assembly of a polypeptide.

Identifier: GO:0120544
Parent terms: is a macromolecular conformation isomerase activity
Child terms with annotated genes: microfilament motor activity (24); microtubule motor activity (59); intracellularly ATP-gated chloride channel activity (1); microtubule severing ATPase activity (6); proteasome-activating activity (4)
Aspect: molecular function
Evidence codes: IEA electronic annotation

Genes annotated directly (1):
- KIF5B (kinesin family member 5B): enables, IEA

Further genes annotated to more specific terms (93):
DNAH8, KIF22, MYH1, KIF19, KIF24, MYO6, MYO1D, DYNC1H1, KIFC2, KIF14, MYO1F, KIF20B, KIF20A, DNAH1, MYO1A, KATNA1, KIF9, KIF2B, MYL12A, MYH4, MYO19, KIF3B, KIFC3, KIFC1, KIF17,
KIF5A, DNAH5, DNAI2, MYO3A, PSMC4, MYH8, MYL1, CFTR, FIGN, PSMC6, DNAH3, DNAH6, MYO3B, KIF18B, DNAH12, PSMC5, MYH2, KIF16B, MYH9, KIF11, STARD9, KIF21B, F1N4G9, MYO10, KIF15,
KIF2C, KIF2A, KIF4A, KIF1C, KIF3A, SPAST, MYH14, KIF5C, KIF27, MYO7A, MYO5C, DNAH14, KIF18A, CENPE, MYO1C, KIF12, DNAH7, FIGNL2, KIF28, KIF6, MYL6, KIF13A, MYH10, DNAH11, MYH7,
KIF21A, DNAH9, KATNAL1, KIF23, KIF7, DNAH2, MYO9A, KIF1A, KIF1B, KIF25, DYNC2H1, KIF3C, KIF13B, MYO9B, KIF26A, KIF26B, KATNAL2, PSMC2
